# carbohydrate binding

Organism: Candida tropicalis MYA-3404
Source: Gene Ontology annotations
Aspect: molecular function
Evidence codes: IEA electronic annotation

Binding to a carbohydrate, which includes monosaccharides, oligosaccharides and polysaccharides as well as substances derived from monosaccharides by reduction of the carbonyl group (alditols), by oxidation of one or more hydroxy groups to afford the corresponding aldehydes, ketones, or carboxylic acids, or by replacement of one or more hydroxy group(s) by a hydrogen atom. Cyclitols are generally not regarded as carbohydrates.

Genes annotated directly: enables, IEA (10):
- AMS1 (alpha-mannosidase)
- ATC1 (alpha,alpha-trehalase)
- CTRG_00162 (alpha-mannosidase)
- CTRG_03869 (uncharacterized protein)
- CTRG_04377 (N-acetylglucosaminyldiphosphodolichol N-acetylglucosaminyltransferase catalytic subunit)
- CTRG_05375 (glucose-6-phosphate 1-epimerase)
- GAL10 (bifunctional UDP-glucose 4-epimerase/aldose 1-epimerase)
- GCA2 (Gca2p)
- GFA1 (glutamine--fructose-6-phosphate transaminase (isomerizing))
- ROT2 (glucan 1,3-alpha-glucosidase ROT2)

Further genes annotated to more specific terms (5):
CTRG_01219, CTRG_05994, OFD1, PIR1, REP1

Identifier: GO:0030246
Synonyms: sugar binding
Parent terms: is a binding
Child terms with annotated genes: polysaccharide binding (1); monosaccharide binding (4)
